Organism: Mus musculus
Source: singleCellBase
Tissue: Embryos

Markers, PMID 30787436 (2):
Eomes Nanog

Cell type: Primitive streak, Embryos
Papers: A single-cell molecular map of Mouse gastrulation and early organogenesis
